Gene list: Ras guanine nucleotide exchange factor domain
Species: Homo sapiens
Database: Harmonizome dataset InterPro Predicted Protein Domain Annotations
Link: https://www.ebi.ac.uk/interpro/entry/IPR023578
Set type: protein domain
Association: protein-protein domain associations by sequence similarity to domain signatures
Measurement: association by computational motif search

Genes (30):
- SOS2 (SOS Ras/Rho guanine nucleotide exchange factor 2)
- RASGRP1 (RAS guanyl releasing protein 1)
- RGL3 (ral guanine nucleotide dissociation stimulator like 3)
- SH2D3C (SH2 domain containing 3C)
- RASGRP3 (RAS guanyl releasing protein 3)
- RASGEF1A (RasGEF domain family member 1A)
- RASGRF1 (Ras protein specific guanine nucleotide releasing factor 1)
- RGL2 (ral guanine nucleotide dissociation stimulator like 2)
- RALGPS1 (Ral GEF with PH domain and SH3 binding motif 1)
- PLCE1 (phospholipase C epsilon 1)
- KNDC1 (kinase non-catalytic C-lobe domain containing 1)
- RASGEF1B (RasGEF domain family member 1B)
- RASGRP2 (RAS guanyl releasing protein 2)
- RAPGEF1 (Rap guanine nucleotide exchange factor 1)
- RAPGEF5 (Rap guanine nucleotide exchange factor 5)
- RASGEF1C (RasGEF domain family member 1C)
- RAPGEF4 (Rap guanine nucleotide exchange factor 4)
- RAPGEFL1 (Rap guanine nucleotide exchange factor like 1)
- RALGDS (ral guanine nucleotide dissociation stimulator)
- RALGPS2 (Ral GEF with PH domain and SH3 binding motif 2)
- RASGRF2 (Ras protein specific guanine nucleotide releasing factor 2)
- RGL4 (ral guanine nucleotide dissociation stimulator like 4)
- RAPGEF2 (Rap guanine nucleotide exchange factor 2)
- RASGRP4 (RAS guanyl releasing protein 4)
- SH2D3A (SH2 domain containing 3A)
- BCAR3 (BCAR3 adaptor protein, NSP family member)
- RAPGEF3 (Rap guanine nucleotide exchange factor 3)
- SOS1 (SOS Ras/Rac guanine nucleotide exchange factor 1)
- RGL1 (ral guanine nucleotide dissociation stimulator like 1)
- RAPGEF6 (Rap guanine nucleotide exchange factor 6)
